Gene set: Cortisone
Species: Homo sapiens
Database: Harmonizome dataset CTD Gene-Chemical Interactions
Description: A C21-steroid that is pregn-4-ene substituted by hydroxy groups at positions 17 and 21 and oxo group at positions 3, 11 and 20. (Chemical Entities of Biological Interest Ontology, CHEBI_16962)
Link: http://ctdbase.org/detail.go?type=chem&acc=D003348
Set type: chemical
Association: gene-chemical associations by manual literature curation
Measurement: association by literature curation

Genes (13):
- SLC22A2 (solute carrier family 22 member 2)
- MAPK1 (mitogen-activated protein kinase 1)
- NR3C2 (nuclear receptor subfamily 3 group C member 2)
- NOS2 (nitric oxide synthase 2)
- HSD11B1 (hydroxysteroid 11-beta dehydrogenase 1)
- RELA (RELA proto-oncogene, NF-kB subunit)
- DHRS7 (dehydrogenase/reductase 7)
- HSD11B2 (hydroxysteroid 11-beta dehydrogenase 2)
- NR3C1 (nuclear receptor subfamily 3 group C member 1)
- CASP3 (caspase 3)
- NFE2L2 (NFE2 like bZIP transcription factor 2)
- AKR1D1 (aldo-keto reductase family 1 member D1)
- MAPK3 (mitogen-activated protein kinase 3)
